Gene set: thyroid hormone transport
Species: Homo sapiens
Database: Harmonizome dataset GO Biological Process Annotations 2023
Description: The directed movement of thyroid hormone into, out of or within a cell, or between cells, by means of some agent such as a transporter or pore. (Gene Ontology, GO_0070327)
Link: http://amigo.geneontology.org/amigo/term/GO_0070327
Set type: biological process
Association: gene-biological process associations from curated gene annotations
Measurement: association by literature curation

Genes (8):
SLC3A2 SLC7A8 CRYM SERPINA7 SLCO1C1 SLC7A5 SLC16A2 SLC16A10
